Organism: Homo sapiens
Source: miEAA, GO Annotations indirect mature

microRNAs (19):
hsa-miR-1183, hsa-miR-193b-3p, hsa-miR-20b-3p, hsa-miR-23b-3p, hsa-miR-26b-5p, hsa-miR-329-3p, hsa-miR-340-5p, hsa-miR-362-3p, hsa-miR-3941, hsa-miR-4307, hsa-miR-5089-3p, hsa-miR-5195-5p, hsa-miR-548at-5p, hsa-miR-548az-5p, hsa-miR-548n, hsa-miR-548t-5p, hsa-miR-603, hsa-miR-8084, hsa-miR-8485

microRNA set: nuclear DNA replication (GO:0033260)
